Organism: Rattus norvegicus
Source: Rat Genome Database disease ontology annotations
Evidence codes: ISO sequence orthology

Genes annotated directly (3):
- Ank2 (ankyrin 2): ISO from ClinVar
- Nr5a1 (nuclear receptor subfamily 5, group A, member 1): ISO from ClinVar PMID:10369247
- Sycp2 (synaptonemal complex protein 2): ISO from OMIM; ISO from ClinVar PMID:25741868

Disease: spermatogenic failure 1
A spermatogenic failure that is characterized by autosomal recessive inheritance of spermatogenic failure resulting from meiotic defects.
Identifier: DOID:0070188
Synonyms: oligochiasmatic infertility; oligochiasmic infertility; oligosynaptic infertility; SPGF1
Parent terms: is a spermatogenic failure
